Organism: Homo sapiens
Source: miEAA, miRWalk GO mature

microRNAs (23):
hsa-miR-7-5p, hsa-miR-17-5p, hsa-miR-203a-3p, hsa-miR-744-5p, hsa-miR-423-3p, hsa-miR-296-3p, hsa-let-7d-5p, hsa-miR-124-3p, hsa-miR-106a-5p, hsa-miR-146b-5p, hsa-miR-26b-5p, hsa-miR-377-3p, hsa-miR-197-3p, hsa-miR-335-5p, hsa-miR-340-5p, hsa-miR-378a-3p, hsa-miR-21-5p, hsa-miR-330-5p, hsa-miR-155-5p, hsa-miR-374b-5p, hsa-miR-98-5p, hsa-miR-19a-3p, hsa-miR-193b-3p

microRNA set: GO0001819 positive regulation of cytokine production
